# integral component of postsynaptic specialization membrane

Organism: Homo sapiens
Source: Harmonizome dataset SynGO Synaptic Gene Annotations
Set type: biological term
Association: gene-biological terms associations from curated gene annotations
Measurement: association by literature curation

Genes (44):
CHRNB1, CHRNA10, GABRB2, SHISA7, CHRNA3, GABRG2, P2RX6, GLRA4, NLGN3, LRRTM2, GLRA3, GLRA2, NLGN1, SLC12A5, KCNB1, CHRNA7, EPHA7, GABRA3, NLGN4Y, NLGN2, CDH10, GABRA5, GABRA6, KCND2, GABRB1,
SLITRK3, GLRA1, KCND3, GABRA4, LRFN3, CHRNA9, CHRNA4, CHRND, GABRA2, LRRTM1, CHRNB4, GABRA1, CHRNE, CHRNB2, GABBR1, NLGN4X, CHRNA1, GABRB3, HTR5A
